klebsiella
Homo sapiens, Harmonizome dataset GeneRIF Biological Term Annotations

Set type: biological term
Association: gene-biological term associations from literature-supported statements describing functions of genes
Measurement: association by literature curation

Genes (12):
- IL22 (interleukin 22)
- NOD1 (nucleotide binding oligomerization domain containing 1)
- SFTPD (surfactant protein D)
- MPO (myeloperoxidase)
- CCL19 (C-C motif chemokine ligand 19)
- IL12RB1 (interleukin 12 receptor subunit beta 1)
- TLR2 (toll like receptor 2)
- IL1B (interleukin 1 beta)
- CCR5 (C-C motif chemokine receptor 5)
- TLR4 (toll like receptor 4)
- NLRC4 (NLR family CARD domain containing 4)
- LCN2 (lipocalin 2)
